Organism: Bos taurus
Source: Gene Ontology annotations
Aspect: molecular function
Further genes annotated only to more specific terms: 643
Evidence codes: IEA electronic annotation

Genes annotated directly: enables, IEA (10):
- GJA1 (gap junction protein alpha 1)
- SFXN1 (sideroflexin 1)
- SFXN2 (sideroflexin 2)
- SFXN3 (sideroflexin 3)
- SFXN4 (sideroflexin 4)
- SFXN5 (sideroflexin 5)
- SLC5A5 (solute carrier family 5 member 5)
- SLC5A6 (solute carrier family 5 member 6)
- TRPM5 (transient receptor potential cation channel subfamily M member 5)
- TRPM8 (transient receptor potential cation channel subfamily M member 8)

GO term: monoatomic ion transmembrane transporter activity
Enables the transfer of an ion from one side of a membrane to the other.
Identifier: GO:0015075
Synonyms: ion transporter activity
Parent terms: is a transmembrane transporter activity
Child terms with annotated genes: monoatomic ion channel activity (393); monoatomic cation transmembrane transporter activity (557); monoatomic anion transmembrane transporter activity (105); active monoatomic ion transmembrane transporter activity (79)
